Organism: Mus musculus
Source: Mouse Genome Informatics, Mammalian Phenotype annotations of single-gene genotypes

Genes whose perturbation gives this phenotype (1):
- Nkx2-5 (NK2 homeobox 5): Nkx2-5<tm1Wehi>/Nkx2-5<+> PMID:11073884; Nkx2-5<tm4Rph>/Nkx2-5<+> PMID:11073884

Phenotype: atrial septal aneurysm
a saclike thinning, stretching and widening of the heart atrial septum resulting from weakening of the septum wall
Identifier: MP:0010450
Synonyms: interatrial septum aneurysm
Parent terms: is a abnormal interatrial septum morphology; is a aneurysm
